Organism: Homo sapiens
Source: DSigDB
Evidence: PubChem bioassay activity

Targets (6):
- ABHD5 (abhydrolase domain containing 5, lysophosphatidic acid acyltransferase)
- EPAS1 (endothelial PAS domain protein 1)
- HIF1A (hypoxia inducible factor 1 subunit alpha)
- HNF4A (hepatocyte nuclear factor 4 alpha)
- NCOA3 (nuclear receptor coactivator 3)
- PLIN5 (perilipin 5)

Compound: gedunin
